Organism: Schizosaccharomyces pombe
Source: Gene Ontology annotations
Aspect: biological process
Evidence codes: IBA biological aspect of ancestor

Genes annotated directly (1):
- sib1 (ferrichrome synthetase Sib1): involved in, IBA

Further genes annotated to more specific terms (2):
sib2, sib3

GO term: secondary metabolite biosynthetic process
The chemical reactions and pathways resulting in the formation of secondary metabolites, the compounds that are not necessarily required for growth and maintenance of cells, and are often unique to a taxon.
Identifier: GO:0044550
Synonyms: secondary metabolite biosynthesis
Parent terms: is a biosynthetic process; is a secondary metabolic process
Child terms with annotated genes: siderophore biosynthetic process (3)
